positive regulation of neuroinflammatory response
Macaca mulatta, Gene Ontology annotations

Any process that activates or increases the frequency, rate or extent of neuroinflammatory response.

Identifier: GO:0150078
Parent terms: is a positive regulation of inflammatory response; is a regulation of neuroinflammatory response
Regulates: positively regulates neuroinflammatory response
Child terms with annotated genes: positive regulation of microglial cell activation (4)
Aspect: biological process
Evidence codes: IEA electronic annotation

Genes annotated directly: involved in, IEA (6):
TREM2, MAPK1, MAPK3, TTC1, PLCG2, MMP8

Further genes annotated to more specific terms (3):
- STAP1 (signal transducing adaptor family member 1)
- TAFA3 (TAFA chemokine like family member 3)
- TTBK1 (tau tubulin kinase 1)
